slow-twitch skeletal muscle fiber contraction
Bos taurus, Gene Ontology annotations

A process in which force is generated within slow-twitch skeletal muscle tissue, resulting in a change in muscle geometry. Force generation involves a chemo-mechanical energy conversion step that is carried out by the actin/myosin complex activity, which generates force through ATP hydrolysis. The slow-twitch skeletal muscle is characterized by slow time parameters, low force development and resistance to fatigue.

Identifier: GO:0031444
Synonyms: slow-twitch skeletal muscle fibre contraction
Parent terms: is a twitch skeletal muscle contraction
Aspect: biological process
Evidence codes: IBA biological aspect of ancestor

Genes annotated directly (1):
- TNNT1 (troponin T1, slow skeletal type): involved in, IBA
